nucleolus
Homo sapiens, Harmonizome dataset GeneRIF Biological Term Annotations

A small, dense body one or more of which are present in the nucleus of eukaryotic cells. It is rich in RNA and protein, is not bounded by a limiting membrane, and is not seen during mitosis. Its prime function is the transcription of the nucleolar DNA into 45S ribosomal-precursor RNA, the processing of this RNA into 5.8S, 18S, and 28S components of ribosomal RNA, and the association of these components with 5S RNA and proteins synthesized outside the nucleolus. This association results in the formation of ribonucleoprotein precursors; these pass into the cytoplasm and mature into the 40S and 60S subunits of the ribosome. (Gene Ontology, GO_0005730)

Set type: biological term
Association: gene-biological term associations from literature-supported statements describing functions of genes
Measurement: association by literature curation

Genes (92):
MCRS1, PER2, CDC73, PARP1, RPS3, PML, MDK, TUBG1, CTCF, MTDH, TUBGCP2, APTX, WRN, CRBN, RPL5, HOTS, MYC, RELA, RASL10A, SUMO1, DHX9, LMNB1, NPM1, FAM9A, ESRRA,
PHF6, NUCLEOLIN, SPATS2L, JUN, NSUN2, PA2G4, CCDC137, XRCC6, CHD4, MTOR, TUBGCP3, SP100, TERF2, CAPG, DIS3, MDM2, BRCA1, COIL, FZR1, GNL3L, NAT10, PI4KA, SERBP1, RPL11, TP53,
EGR1, XPO1, FBXW7, NF2, SIRT6, MAPK1, PLK3, HNRNPA2B1, CDKN2A, JUP, APP, CIAPIN1, MAPK3, KL, SENP3, PARK7, NEDD8, TP53INP2, MAPK8, XRN2, C6orf89, RBM28, APEX1, TBPL1, PLK1,
CDC14B, XRCC5, TOP1, KRT18, RPTOR, DGCR8, ADAR, UTP6, NOP53, TRIM27, NOAZFP, CHD7, ERCC8, GNL1, RPSA, FGF2, NOM1
